Organism: Homo sapiens
Source: miEAA, SM2miR mature

microRNAs (5):
- hsa-miR-125a-3p
- hsa-miR-181c-5p
- hsa-miR-21-5p
- hsa-miR-31-5p
- hsa-miR-374a-5p

microRNA set: Valproate
